Gene set: cytoplasmic vesicle membrane
Species: Homo sapiens
Database: Harmonizome dataset GO Cellular Component Annotations 2015
Description: The lipid bilayer surrounding a cytoplasmic vesicle. (Gene Ontology, GO_0030659)
Link: http://amigo.geneontology.org/amigo/term/GO:0030659
Set type: cellular component

Genes (367):
SEC24A, VAMP1, SNX24, SAYSD1, SEC24D, CNGA4, LDLR, SCARF1, SEC24B, PACSIN1, DLG4, RAB11A, SFN, INPP5B, SPARC, BACE1, FCGR1BP, OCRL, SNX22, CYBA, ATP6V0D2, HBEGF, DNAJC5, PKD1, ATP6V0A1,
DENND1A, SLC45A2, ARRB1, KDELR1, RAB9B, WNT5A, AP3S1, ICA1, UBC, OCA2, CACNG8, SNTB2, LAMP3, CLCN3, RAB37, VAMP7, FCGR1A, GPRC5C, CAMK2B, VAMP3, ATP6V0A4, RAB5A, STX17, KIFC3, HLA-DQB2,
HLA-DRA, FLOT2, AP2M1, TRIM72, AP3M2, AP3S2, RHO, ENTPD7, PICK1, CAMK2A, SLC30A8, MARCHF1, GPR143, TMED2, GABARAPL1, VAMP8, CNGB1, SREBF2, RAB11B, SELP, GPR161, SPRED2, APOB, ULK1, RAB11FIP2,
SCAMP1, ANKRD27, RPS27A, FZD4, RAB31, ARHGAP21, SPACA3, FZD5, MARCHF8, CA4, DNM2, AP2B1, DBH, HLA-DPA1, AP3B2, TLR1, SLC17A7, RAB39A, ATP8A1, KCNJ4, YWHAH, SYT1, RAB9A, RAB20, HTT,
SLC11A1, AP1M1, SH3KBP1, EXOC3, ADAM8, WASL, TYR, AP1M2, SNX18, TLR6, CSPG5, RNF144A, MARCHF3, GAD1, RAB21, RND2, GPER1, BSG, MYO6, CUZD1, RILP, CACNG2, ZG16, BAIAP2L2, SCAP,
NPC1L1, AP1B1, GAD2, SCGN, RAB8A, ITPR1, AGTRAP, VAMP2, WHAMM, ATP10B, CD207, DBNL, HLA-DQB1, ZDHHC17, SLC30A5, SAR1B, ATP8B3, ATP6V0D1, GRIA3, TCIRG1, RAB11FIP5, CAMKV, PECAM1, AHNAK2, SYPL1,
DMBT1, PDE6D, ATP6V0E2, CYBB, YWHAG, SYTL4, RAB10, AP3B1, ATP6V0E1, SNX7, RAB3A, AP1S3, TBC1D4, ZNRF2, STXBP5, FMN2, CLIP1, CAV1, PLA1A, CLTA, TAOK2, SNAPIN, HLA-DQA2, PACSIN2, CD36,
SLC18A2, HLA-DRB5, RAB3B, SCARB1, VTI1B, RAB43, GJA1, STING1, APPBP2, RPH3AL, STAB1, CADPS, PI4KA, SPPL2A, SLC2A8, B2M, GPRC5B, ITGB3, SYT9, RASSF9, COLEC12, IZUMO1, CHMP4A, RAB3C, CAMK2D,
ABCA3, VTI1A, DAB2, RAB27A, AP2S1, CADPS2, ZDHHC8, SNX5, GOSR2, AQP6, ITGA2B, SPIRE1, RAB7A, ANXA7, NSG2, CNGA2, RHBG, CD9, FZD2, RAB3D, VOPP1, ANXA3, HLA-E, MSR1, SEC31B,
MYO5B, WLS, TH, SLC18A1, RAB26, PTPRN2, AP1S1, VAMP5, SEC23IP, DENND4C, RAB22A, TOR1A, TEX101, SEC31A, YKT6, UBA52, PHLDA1, CACNG4, DCT, RAB27B, ZDHHC13, ATP6V0C, HSPA8, SREBF1, CAMK2G,
ECE2, RAB13, CLTC, SYCN, KCNQ1, LRP1, TMED10, CPE, PCSK4, RAB34, SPPL3, HLA-DRB4, AP2A2, IRGM, RAB38, NOS3, RAB11FIP1, SPIRE2, GRIA1, RAB8B, ARFGAP1, N4BP3, ATP6V0A2, MARCHF11, SMAGP,
TNK2, MARCO, LAMP5, MYOF, MCFD2, AQP2, LAMP2, HLA-DRB3, SNX19, SNX33, SEC23A, HIP1R, RAB32, MDM2, LNPEP, CALY, CORO1A, KIF1B, SLC32A1, SNX15, SNX17, C2CD5, CD163, SCG3, CLIC4,
CAV2, SH3GL2, ATP6V0B, HLA-DRB1, IFT88, STAB2, DYSF, IL15RA, HLA-G, RAB23, YWHAQ, PTCH1, UBB, SNX21, ABCC4, YWHAE, CD63, SEC13, SRI, FZD6, LAMP1, SMO, SYT2, SEC24C, CACNG3,
CHGA, SPPL2B, AP2A1, DTNBP1, SERPINA5, GPRC5A, GRIA4, AP3M1, HIP1, HRG, CFTR, SUN1, NOSTRIN, SLC26A6, HLA-DPB1, SNCA, SPACA1, HLA-F, ITM2B, ULK2, RALA, ROR2, TMEM67, PLA2G4D, CD74,
LRIG3, USO1, AP1G1, CEMIP, CDC50A, GRIA2, RAB7B, YWHAZ, TEKT3, AP1S2, TYRP1, RAB14, SNX9, SLC18A3, LMAN1, YWHAB, CLCA1
